# PP2

Organism: Homo sapiens
Source: Probes & Drugs

Targets (41):
- ABL1 (ABL proto-oncogene 1, non-receptor tyrosine kinase): biochemical pActivity 6.76
- ACVR1 (activin A receptor type 1): biochemical pActivity 7.2
- BLK (BLK proto-oncogene, Src family tyrosine kinase): cellular pActivity 5.01
- BTK (Bruton tyrosine kinase): biochemical pActivity 6.2
- CDK5 (cyclin dependent kinase 5): biochemical pActivity 5.5
- CDK8 (cyclin dependent kinase 8): biochemical pActivity 6.1
- CLK4 (CDC like kinase 4): biochemical pActivity 6.0
- CSK (C-terminal Src kinase): biochemical pActivity 6.22
- CSNK1A1 (casein kinase 1 alpha 1): biochemical pActivity 6.2
- CSNK1D (casein kinase 1 delta): biochemical pActivity 7.39
- CYP1A2 (cytochrome P450 family 1 subfamily A member 2): biochemical pActivity 6.0
- CYP2C19 (cytochrome P450 family 2 subfamily C member 19): biochemical pActivity 5.7
- CYP2C9 (cytochrome P450 family 2 subfamily C member 9): biochemical pActivity 5.15
- DAPK3 (death associated protein kinase 3): biochemical pActivity 5.4
- EGFR (epidermal growth factor receptor): biochemical pActivity 6.32
- EPHB2 (EPH receptor B2): biochemical pActivity 4.36
- FGR (FGR proto-oncogene, Src family tyrosine kinase): cellular pActivity 5.01
- FRK (fyn related Src family tyrosine kinase): cellular pActivity 5.01
- FYN (FYN proto-oncogene, Src family tyrosine kinase): inhibitor; biochemical pActivity 8.3; cellular pActivity 5.01
- HCK (HCK proto-oncogene, Src family tyrosine kinase): biochemical pActivity 7.6; cellular pActivity 5.01
- KDR (kinase insert domain receptor): biochemical pActivity 6.4
- LCK (LCK proto-oncogene, Src family tyrosine kinase): inhibitor; biochemical pActivity 8.4; cellular pActivity 5.02
- LYN (LYN proto-oncogene, Src family tyrosine kinase): cellular pActivity 5.01
- MAP2K1 (mitogen-activated protein kinase kinase 1): biochemical pActivity 6.6
- MAP2K2 (mitogen-activated protein kinase kinase 2): biochemical pActivity 6.4
- MAPK10 (mitogen-activated protein kinase 10): biochemical pActivity 6.2
- MAPK14 (mitogen-activated protein kinase 14): biochemical pActivity 5.84
- MAPK8 (mitogen-activated protein kinase 8): biochemical pActivity 5.4
- MAPK9 (mitogen-activated protein kinase 9): biochemical pActivity 5.8
- MELK (maternal embryonic leucine zipper kinase): biochemical pActivity 6.2
- PDGFRA (platelet derived growth factor receptor alpha): biochemical pActivity 6.6
- PDGFRB (platelet derived growth factor receptor beta): biochemical pActivity 6.7
- PRKACA (protein kinase cAMP-activated catalytic subunit alpha): biochemical pActivity 6.3
- RIPK2 (receptor interacting serine/threonine kinase 2): biochemical pActivity 7.72
- RPL19A: biochemical pActivity 5.89
- SIK2 (salt inducible kinase 2): biochemical pActivity 7.6
- SMN1 (survival of motor neuron 1, telomeric): biochemical pActivity 4.8
- SRC (SRC proto-oncogene, non-receptor tyrosine kinase): biochemical pActivity 6.3; cellular pActivity 5.02
- SRMS (src-related kinase lacking C-terminal regulatory tyrosine and N-terminal myristylation sites): cellular pActivity 5.01
- TNK2 (tyrosine kinase non receptor 2): biochemical pActivity 6.0
- YES1 (YES proto-oncogene 1, Src family tyrosine kinase): cellular pActivity 5.01
